Modsmc, Heart
Homo sapiens, singleCellBase

Papers: Single-Cell Transcriptomic Profiling of Vascular Smooth Muscle Cell Phenotype Modulation in Marfan Syndrome Aortic Aneurysm
Tissue: Heart

Markers, PMID 32698686 (3):
- COL8A1 (collagen type VIII alpha 1 chain)
- CYTL1 (cytokine like 1)
- TNFRSF11B (TNF receptor superfamily member 11b)
